Disease: autosomal recessive limb-girdle muscular dystrophy type 2M
Species: Homo sapiens
Database: Rat Genome Database disease ontology annotations
Description: An autosomal recessive limb-girdle muscular dystrophy that has material basis in homozygous or compound heterozygous mutation in the gene encoding fukutin (FKTN) on chromosome 9q31.
Identifier: DOID:0110296
Synonyms: autosomal recessive limb-girdle muscular dystrophy 13; LGMD2M; LGMDR13; limb-girdle muscular dystrophy-dystroglycanopathy, type C4; limb-girdle muscular dystrophy type 2M; MDDGC4
Parent terms: is a autosomal recessive limb-girdle muscular dystrophy
Evidence codes: IAGP association of genotype and phenotype

Genes annotated directly (1):
- FKTN (fukutin): IAGP from OMIM; IAGP from ClinVar PMID:10545611; IAGP from ClinVar PMID:17044012; 7 more
